Organism: Danio rerio
Source: FishEnrichr library Anatomy GeneRIF Predicted zscore
Set type: genes predicted for the term from their co-expression with genes already linked to it

Genes (34):
- ascl1b (achaete-scute family bHLH transcription factor 1b)
- bhlhe22 (basic helix-loop-helix family, member e22)
- cdh2 (cadherin 2, type 1, N-cadherin (neuronal))
- col4a5 (collagen type IV alpha 5 chain)
- col4a6 (collagen, type IV, alpha 6)
- crabp2a (cellular retinoic acid binding protein 2, a)
- dla (deltaA)
- dmbx1a (diencephalon/mesencephalon homeobox 1a)
- egfl6 (EGF like domain multiple 6)
- epha4a (eph receptor A4a)
- fbn3 (fibrillin 3)
- fgfr2 (fibroblast growth factor receptor 2)
- fras1 (Fraser extracellular matrix complex subunit 1)
- frem3 (Fras1 related extracellular matrix 3)
- gbx2 (gastrulation brain homeobox 2)
- gli1 (GLI family zinc finger 1)
- gli2a (GLI family zinc finger 2a)
- gli2b (GLI family zinc finger 2b)
- gsk3ba (glycogen synthase kinase 3 beta, genome duplicate a)
- hoxd4a (homeobox D4a)
- isl2a (ISL LIM homeobox 2a)
- mab21l2 (mab-21-like 2)
- mdka (midkine a)
- meis1b (Meis homeobox 1 b)
- neurog1 (neurogenin 1)
- notch3 (notch receptor 3)
- nr2f1a (nuclear receptor subfamily 2, group F, member 1a)
- otpb (orthopedia homeobox b)
- pax6b (paired box 6b)
- pou3f2b (POU class 3 homeobox 2b)
- ptch2 (patched 2)
- six3b (SIX homeobox 3b)
- tfap2a (transcription factor AP-2 alpha)
- tfap2c (transcription factor AP-2 gamma (activating enhancer binding protein 2 gamma))

Gene list: medulla oblongata
